# Immune dysregulation-inflammatory bowel disease-arthritis-recurrent infections syndrome

Organism: Homo sapiens
Source: Orphanet rare diseases and associated genes

A rare immune dysregulation disease with immunodeficiency characterized by severe, progressive infantile onset inflammatory bowel disease with pancolitis, perianal disease (ulceration, fistulae), recurrent respiratory, genitourinary and cutaneous infections, arthritis and a high risk of B-cell lymphoma.

Associated genes (3):
- IL10 (interleukin 10): disease-causing germline mutation(s) (loss of function), PMID:22549091
- IL10RA (interleukin 10 receptor subunit alpha): disease-causing germline mutation(s) (loss of function), PMID:22549091
- IL10RB (interleukin 10 receptor subunit beta): disease-causing germline mutation(s) (loss of function), PMID:22549091

Identifier: ORPHA:238569
Parent terms: is a Immune dysregulation with inflammatory bowel disease; is a Rare hereditary connective tissue disease; is a Immune dysregulation disease with immunodeficiency; is a Rare rheumatologic disease
